Kinase: RIOK2 (RIO kinase 2)
Species: Homo sapiens
Database: KEA3, prePPI library
Content: binding partners predicted by PrePPI

Interacting proteins (389):
ABI1, ACACA, ACP1, ADNP2, AHSA1, AKT1, APP, ARAF, ASF1A, ATG5, ATP5PO, ATP6V1D, AURKA, BAG2, BAG3, BEND3, BMS1, BRAF, CAB39, CACYBP, CAD, CAND1, CBLL1, CBX3, CCNA2,
CCNB1, CCNC, CCND1, CCNG1, CCNH, CCT6A, CDC5L, CDC6, CDK1, CDK13, CDK19, CDK2, CDK4, CDK5, CDK7, CDK8, CDK9, CHEK1, CHORDC1, CHUK, CKS1B, CKS2, CLK4, CNBP, COPB1,
COPS2, COPS3, COPS4, COPS8, CPAP, CSNK1A1, CSNK1D, CSNK1E, CSNK1G3, CSNK2A1, CSNK2A2, CSNK2A3, CSNK2B, CTNNB1, CUL1, CUL2, CUL3, CUL4A, CUL4B, CUL5, DARS1, DCUN1D1, DCUN1D5, DDX10, DENR,
DHX9, DICER1, DIMT1, DNAJA1, DNAJA2, DR1, E2F5, EEF1B2, EGFR, EIF1, EIF1AX, EIF1B, EIF2A, EIF2AK2, EIF2S1, EIF3A, EIF3B, EIF3E, EIF3L, ELAVL1, EP300, EPRS1, EWSR1, EXOSC1, EZR,
FBXO3, FRS2, FUBP1, FYN, G3BP1, GABPA, GFUS, GRB2, GRSF1, GSK3B, GTF2A2, GTF2B, GTF2E1, GTF2E2, GTF2H1, GTF2H5, HACD3, HDAC1, HECTD1, HINT1, HMGB1, HMGB3, HNRNPD, HNRNPK, HNRNPR,
HNRNPU, HP1BP3, HSP90AA1, HSP90AB1, HSPA4, HSPA5, HSPE1, HTATSF1, ING3, ITK, JAK2, KAT14, KIN, KRR1, LAMTOR3, LARP4, LEMD3, LIN7C, LSM1, LSM12, LSM3, LSM6, LSM8, LYAR, MAGOH,
MAP2K1, MAP2K2, MAP3K7, MAPK1, MAPK14, MAPK6, MAPK8, MAPKAPK5, MATR3, MIER3, MMADHC, MRE11, MRPL16, MRPL18, MRPL35, MRPL47, MRPS27, MRPS35, MRTO4, MSN, NAA10, NAA15, NCBP2, NCK1, NDC80,
NDUFA9, NDUFS4, NIFK, NOL8, NOP58, NPM1, NSA2, NSMCE2, NUDCD1, NUDCD2, NUDT21, NUP35, OBI1, OLA1, PAICS, PAK1, PAK2, PARP1, PCGF6, PCNA, PDHX, PDPK1, PEX2, PFDN2, PFDN4,
PIK3R1, PLEKHA3, PLK1, PNO1, POLR1H, POLR3C, POLR3F, POP4, PPIL4, PPP1CC, PPP1R2, PPP1R2B, PPP2CA, PPP6C, PPWD1, PRKAA1, PRKAB1, PRKAB2, PRKACB, PRKCI, PRMT3, PRP4K, PRPF4, PRPF40A, PSMA3,
PSMC2, PSMC3IP, PSMC6, PSMD1, PSMD11, PSMD12, PSMD4, PSMD6, PSME3, PTGES3, PTPN11, PTPN2, RAD21, RAD23B, RAD50, RAF1, RANBP2, RBBP7, RBL1, RBM17, RBM18, RBM22, RBM28, RBM34, RBM45,
RBX1, RELA, RIOK1, RIOK2, RIOK3, RNF113A, RNF7, ROCK1, RPGRIP1L, RPL30, RPL5, RPP14, RPRD1A, RPS10, RPS11, RPS12, RPS13, RPS14, RPS15, RPS15A, RPS16, RPS17, RPS18, RPS19, RPS2,
RPS20, RPS21, RPS23, RPS24, RPS25, RPS27A, RPS27L, RPS28, RPS3, RPS3A, RPS4X, RPS4Y1, RPS5, RPS6, RPS6KA3, RPS6KB1, RPS7, RPS8, RPS9, RPSA, SCYL2, SEC23A, SEC23B, SEC24A, SF3B6,
SFPQ, SIRT1, SLIRP, SMAD3, SMARCA2, SMARCA4, SMARCE1, SMC2, SMC3, SMNDC1, SNRPB2, SNRPD1, SNRPD3, SNRPE, SNRPF, SNX6, SOCS4, SRC, SREK1, SRP14, SRP54, SRP9, SRPK1, SRSF1, SRSF10,
SRSF2, SRSF3, SSB, STAT1, STK25, STK3, STK38L, STK4, STX12, STX3, SUB1, SUGT1, SUMO1, SUMO2, SUPT16H, TAF12, TARS1, TBK1, TBP, TBPL1, TCERG1, TCP1, TFG, TGFBR1, THG1L,
THUMPD3, TIMM9, TLK1, TOX4, TP53RK, TRAF2, TRAF6, TRAPPC4, TRIM13, TSR1, TXNL4B, UBA2, UBC, UBE2D2, UBE2K, UBE2N, UBQLN1, UBR7, UFM1, USP14, USP7, VARS1, VBP1, VCP, VPS16,
VPS26A, VPS35, VPS36, VRK1, XPO1, XRCC5, YES1, YWHAB, YWHAE, YWHAG, YWHAH, YWHAQ, YWHAZ, ZCRB1
